Organism: Homo sapiens
Source: Alliance of Genome Resources disease annotations
Evidence codes: IAGP association of genotype and phenotype; IEA electronic annotation

Associated genes (1):
- DRC4 (dynein regulatory complex subunit 4): implicated, IAGP | implicated via orthology, IEA based on Drc4 (Mmu)

Disease: primary ciliary dyskinesia 33
A primary ciliary dyskinesia that is characterized by autosomal recessive inheritance with recurrent upper and lower respiratory infections and has material basis in homozygous mutation in the GAS8 gene on chromosome 16q24.
Identifier: DOID:0110619
Synonyms: CILD33; CILIARY DYSKINESIA, PRIMARY, 33, WITHOUT SITUS INVERSUS; GAS8-RELATED DISORDER
Parent terms: is a primary ciliary dyskinesia
